Organism: Homo sapiens
Source: ChEA3, ARCHS4 co-expression library
Content: the 300 genes whose expression follows the factor's most closely across public RNA-seq samples

Co-expressed genes (300):
ARHGAP8, TFF1, TBX2, GSTT1, LAD1, EFCAB8, CBS, H2BC9, IGFBP2, ARHGEF15, GREB1, H4C5, H1-5, SLC13A5, ATG9B, SULF2, CAND2, CYP2T1P, CCKAR, OR7E55P, OR2T6, OR7E101P, CAPN13, OR10R1P, KRT18P13,
GGTLC1, KCNA7, SPANXD, NUS1P1, OACYLP, RPL24P8, DNAJC5B, MED1, OR7E59P, OR7E24, RARRES2P11, SSU72P6, BDNF, KRTAP4-2, TMCO5A, PTGFRN, KIAA2012, CT47A12, IRX1, BATF3, CHAT, TRIM21, OR7E31P, GALNT17, CD300LD,
GCG, ZNF849P, GTF2H2C, LRRC37A7P, NUTM2HP, SOX2, PPIAP19, RAB1C, KRTAP2-1, FGFBP3, SLC6A14, HNRNPKP2, LAYN, IGF2BP2, TM4SF4, TTR, KAZN, SH3RF2, AUTS2, CDA, C4BPB, ECI1, TCEAL9, PEBP1P2, EDIL3,
FAAP20, TP53TG3B, SCG5, PCSK2, PEG10, LHFPL4, CDC42P6, NPAS3, MARVELD3, SHISA3, CSPG4P12, FOXH1, PABPC1P11, MEX3D, VANGL2, GDF5-AS1, CHGB, OR52W1, POU3F3, BASP1, NCALD, RPL30P11, ZNF618, RAD54L2, SOX21,
SCG2, PRR5-ARHGAP8, OR7E12P, FZD3, DTX4, IRX5, EN2, CXXC4, ARFGEF3, GTF2IP1, NAA20, CPE, IL9RP3, PCGF2, HMGB3, SEMA5B, BEX1, FGFR1, PEMT, KLF2P2, RPL9, GBX2, POU3F2, FAP, ZNF536,
AFDN, ID4, UCN3, TUBB2B, SOX1, LRRN1, HCLS1, FOXA2, TUSC3, SPDEF, KCNH6, RND2, HNF1B, IRX3, LAPTM5, CYBA, RCOR2, NKX6-1, WIPF1, POU3F4, TMEFF1, PRDX1P1, CD53, DMKN, ARL3,
NEUROD1, KRT18P34, NECTIN1, HNRNPKP1, SBK1, EMP3, RABL2A, CACNG7, RIN2, SEMA6A, PTN, RAB3B, MARCKSL1, PHF21B, DOCK2, PBX1, CYSTM1, HSP90AA1, SSR4, SORCS2, DPYSL3, RAC2, RPS7P4, LCP1, RFX6,
PCDH17, RPL24, ARHGDIB, SLC30A8, HSPE1, NKAIN1, DLG5, DACH1, MEX3A, PTK2B, APELA, TOX3, IKZF1, ANXA11, RPS27, ISL1, PLCE1, P2RX5-TAX1BP3, LCP2, ARPC1B, SOX9, COX7A2, NKX2-2, TLN1, GC,
FLI1, FERMT3, EFS, PTPN6, LGALS9, ATF4P4, FIGN, KCNAB2, LRP11, MSANTD3-TMEFF1, CYTH1, BEX3, PARVG, ARHGAP30, NOVA1, ABRAXAS2, HES1, DCLK2, WWC1, SYT4, LMX1B, RPL5P22, TCEAL4, GMFG, MAP6,
MN1, MSN, FDX1P1, SALL2, GPSM3, QPCT, VSTM2L, TMC6, SEZ6L2, SOX12, DDR1, NDUFV3, PTPRN2, RHOG, CRB2, GRK2, RIN3, HLA-E, EHBP1L1, SLCO1A2, BOC, ARHGAP4, TUBA1A, CLIC4P1, ZC2HC1A,
SPC25, RPL41, TMEM178B, FSTL5, PAK3, SLC7A2, ANXA6, HMGA2, CSK, TCF7L1, FAM78A, CELF4, INPP5D, DRAXIN, IGSF3, MYO1G, ERAP1, LSP1, TNFRSF14, PAX6, RCSD1, WNT4, TRIM60P10Y, IGHD1-1, IGHD1-14,
IGHD1-20, IGHD1-26, IGHD1-7, IGHD1OR15-1A, IGHD1OR15-1B, IGHD2-21, IGHD4-11, IGHD4-17, IGHD4-23, IGHD4-4, IGHD4OR15-4A, IGHD4OR15-4B, IGHD5-12, IGHD5-18, IGHD5-24, IGHD5-5, IGHD5OR15-5A, IGHD5OR15-5B, IGHD6-13, IGHD6-19, IGHD6-25, IGHD6-6, IGHD7-27, IGHVIII-22-2, TRBD1

Transcription factor: IRX2 (iroquois homeobox 2)
